# actinin binding

Organism: Drosophila melanogaster
Source: Gene Ontology annotations
Aspect: molecular function
Evidence codes: IBA biological aspect of ancestor; IPI physical interaction

Binding to actinin, any member of a family of proteins that crosslink F-actin.

Genes annotated directly (2):
- Mlp84B (Muscle LIM protein at 84B): enables, IBA
- Zasp52 (Z band alternatively spliced PDZ-motif protein 52): enables, IPI with Actn PMID:27783625

Further genes annotated to more specific terms (4):
CG42319 Smn Zasp66 Zasp67

Identifier: GO:0042805
Synonyms: capZ binding
Parent terms: is a cytoskeletal protein binding
Child terms with annotated genes: alpha-actinin binding (5)
